Fabry disease pathway
Homo sapiens, Rat Genome Database Pathway Ontology annotations

An X-linked inherited metabolic disorder resulting from alterations in lipid metabolic pathways. It is due to defects in alpha-galactosidase leading to accumulation of glycosphingolipids in blood vessels.

Identifier: PW:0002103
Parent terms: is a X-linked genetic disease pathway; is a sphingolipidosis pathway
Evidence codes: EXP inferred from experiment

Genes annotated directly: EXP from SMPDB (23):
SPTLC2, SGPL1, SGMS1, ACER1, CERK, UGCG, B4GALT6, DEGS2, UGT8, GALC, ACER3, KDSR, SPTLC1, ARSA, SPHK2, SGPP2, GBA1, GLA, ENPP7, GLB1, PLPP1, NEU3, GAL3ST1
